Immune_Kong10_2491genes_ImmPort_CD40LandAnti-IgMvsControl
Homo sapiens, GeneSigDB

ImmPort genelist of B Cell Stimulation: CD40L and Anti-IgM vs. Control 11/29/2010  Clustering: The absolute expression value of significant genes was evenly divided into three sections  then genes in each section were further categorized into up and down regulated clusters. This resulted in total of 6 clusters. Cluster 1 = high expression  up-regulated Cluster 2 = high expression  down-regulated Cluster 3 = medium expression  up-regulated Cluster 4 = medium expression  down-regulated Cluster 5 = low expression  up-regulated Cluster 6 = low expression  down-regulated

Tissue: Immune
Study organism: Human
Platform: N/A
Source paper: PMID 20460173, ImmPortCD40LandAnti-IgMvsControl1

Genes (1609):
AARS1, ABAT, ABCB1, ABCB9, ABCC5, ABCD3, ABCG1, ABHD2, ABLIM3, ABR, AC006978.6, AC091390.3, ACAA1, ACAA2, ACAP1, ACAT2, ACKR5, ACLY, ACOT13, ACOT7, ACP2, ACRV1, ACSL1, ACTC1, ACTG1,
ACTR1B, ACVR2A, ACYP1, ACYP2, AD000671.1, ADA, ADAM19, ADAM20, ADCY3, ADCY7, ADD1, ADD3, ADGRE5, ADGRG1, ADH5, ADIPOR2, ADM, ADORA2A, AGA, AGAP2, AGRN, AGTR1, AHCY, AHSA1, AIF1,
AIP, AJAP1, AKAP13, AKR1B1, AKR7A2, AL021546.1, AL772161.3, AL928654.7, ALDH1A2, ALDH1B1, ALDH2, ALDH3A2, ALDH6A1, ALG3, ALOX5, ALOX5AP, AMH, AMOTL2, AMPD1, ANAPC5, ANGEL1, ANK3, ANKMY2, ANKRD7, ANXA2,
ANXA5, ANXA6, AP1B1, AP1S2, APBB2, APEX1, APLP2, APOBEC3B, APOC2, APOD, AQP3, AR, ARB2A, AREL1, ARF1, ARHGAP25, ARHGDIB, ARHGEF18, ARHGEF2, ARHGEF6, ARHGEF7, ARID1A, ARID3A, ARMCX2, ARPC1B,
ASAH1, ASF1A, ASH2L, ASMTL, ASNS, ASPH, ASXL1, ATF1, ATF4, ATF6, ATG9A, ATM, ATOX1, ATP10D, ATP2A3, ATP2B1, ATP2C2, ATP5F1A, ATP5F1C, ATP5F1D, ATP5MC1, ATP5MC3, ATP5ME, ATP5MF, ATP5MG,
ATP5MJ, ATP5PD, ATP5PO, ATP6V0A1, ATP6V0D1, ATP6V0E2, ATP6V1A, ATP7B, ATXN10, ATXN2, ATXN2L, AVP, AZIN1, B3GAT3, B4GALT4, B4GALT5, BACH1, BARD1, BAX, BAZ1B, BAZ2A, BBLN, BBS4, BCAP31, BCAR3,
BCAT1, BCAT2, BCKDHA, BCKDHB, BCL11A, BCL2, BCL2A1, BCL6, BCL7A, BCS1L, BDH1, BGLAP, BICD2, BICRAL, BIRC2, BLK, BLM, BLNK, BLTP2, BLVRA, BLVRB, BMI1, BMP1, BMP2, BMP3,
BMP7, BNIP3, BNIP3L, BORCS8-MEF2B, BPGM, BRCA1, BRD2, BRMS1, BRPF1, BSG, BST2, BTF3, BTG1, BTG2, BTK, BTN3A1, BTN3A2, BTN3A3, BUB1B, CABIN1, CACNB1, CACNB4, CAD, CALCB, CALCR,
CALM1, CAMK1, CAMP, CAPN1, CASK, CASP3, CASP8, CASP9, CAST, CAT, CBLB, CBS, CBX3, CCDC6, CCDC69, CCDC85B, CCDC92, CCL1, CCL13, CCL15, CCL17, CCL18, CCL22, CCL5, CCNA2,
CCND1, CCND2, CCND3, CCNE1, CCNE2, CCNG2, CCNI, CCR7, CCT8, CCZ1B, CD19, CD1C, CD200, CD22, CD27, CD37, CD38, CD40, CD44, CD47, CD52, CD55, CD58, CD69, CD70,
CD74, CD79B, CD81, CD83, CD86, CDC23, CDC25A, CDC25B, CDC25C, CDC45, CDC6, CDH1, CDH17, CDH2, CDK1, CDK11A, CDK14, CDK2AP2, CDK4, CDK5, CDK6, CDK7, CDKN1A, CDKN2C, CDKN3,
CDS1, CDT1, CDYL, CELSR3, CEP131, CEP250, CFLAR, CHAF1A, CHAF1B, CHD1, CHEK2, CHMP2A, CHRD, CHRNA6, CHST10, CHST7, CHSY1, CIC, CILK1, CIT, CITED1, CKAP4, CLCN4, CLCN5, CLCN6,
CLDN5, CLDND1, CLIC1, CLIC4, CLOCK, CLSTN1, CLU, CMKLR2, CNIH1, CNNM2, CNOT3, CNOT4, CNP, CNR1, CNTN5, COA1, COASY, COG4, COL14A1, COL1A1, COL6A1, COLEC10, COMT, COPB2, COPE,
COPS3, COQ2, COQ9, CORO1A, COX11, COX4I1, COX5A, COX5B, COX6B1, COX7A2, COX7A2L, COX8A, CPD, CPNE3, CPSF1, CRABP1, CREB3, CREB3L1, CREG1, CRIM1, CRY2, CRYBG1, CRYZ, CS, CSF2RB,
CSK, CSNK2A2, CSNK2B, CSPG5, CSRP1, CST3, CTDSP2, CTNNA1, CTNS, CTSA, CUX1, CUX2, CXADR, CXCL8, CXCR4, CXCR5, CYB5A, CYB5R3, CYBA, CYFIP2, CYP2A7, CYP4A11, DAAM1, DAP, DAZAP2,
DCAF8, DCK, DCLRE1A, DCTN3, DCX, DDAH2, DDIT3, DDN, DDOST, DDT, DDX17, DECR1, DELE1, DENND4A, DENND5A, DEXI, DGUOK, DHFR, DHPS, DLEU1, DMAC2L, DMPK, DNAJB2, DNAJB6, DNAJC9,
DNASE1L1, DNASE1L3, DNM1, DNMT1, DNPH1, DOCK2, DOCK3, DOCK9, DOK5, DPAGT1, DPYD, DPYSL2, DR1, DSG3, DSTN, DUSP1, DUSP10, DUSP2, DUSP5, DUSP8, DYNC1H1, DYRK1A, E2F1, E2F2, E2F4,
E2F5, EAPP, EBP, ECH1, ECI1, EDEM1, EDN2, EDN3, EDRF1, EEF1AKMT3, EFCAB11, EGR2, EGR3, EHMT2, EIF2AK2, EIF3E, EIF3F, EIF3G, EIF3H, EIF3K, EIF4B, EIF4E2, EIF4G2, EIF6, ELANE,
ELK1, ELK3, ELL2, ELMO1, EMP3, EMX2, ENC1, ENOSF1, EPB41L1, EPB41L2, EPHX2, EPRS1, EPS15, ERAL1, ERCC2, ERCC3, ERCC6, ERCC8, ERH, ERI3, ERP29, ESD, ETF1, ETFB, ETS1,
EVI2A, EVI2B, EVI5, EWSR1, EXT2, EZH2, FADS1, FAM53B, FAM8A1, FANCA, FANCL, FARS2, FAS, FAT1, FAU, FBL, FBLN1, FBN1, FBP2, FBXO21, FBXO9, FCER1G, FCHSD2, FDXR, FERMT2,
FES, FEZ2, FGFR2, FGR, FIBP, FKBP5, FKTN, FLII, FLNA, FMNL1, FNDC3A, FOSL2, FOXM1, FOXO1, FTL, FUCA1, FURIN, FYN, G3BP2, GABARAPL2, GABRG3, GADD45A, GADD45B, GALE, GALNT2,
GALT, GAP43, GAS1, GAS7, GATA4, GATAD1, GATD3, GBP2, GCAT, GCHFR, GCLC, GDE1, GDI1, GEM, GEMIN4, GET1, GFI1, GFPT1, GGA2, GGCT, GGH, GIT2, GLA, GLE1, GLOD4,
GLRX, GLS, GM2A, GMFG, GNA13, GNAI1, GNAI2, GNAS, GNB1, GNB5, GNE, GNG4, GNG7, GNL1, GNPDA1, GOLGA3, GORASP1, GOT2, GPD1L, GPD2, GPER1, GPI, GPLD1, GPNMB, GPR18,
GPR183, GPR31, GPSM2, GPX4, GRAP, GRHPR, GRIK2, GRIN2C, GRINA, GRK5, GRSF1, GSDME, GSE1, GSK3A, GSS, GSTA3, GSTA5, GSTO1, GSTP1, GTF2A1, GTF2F2, GTF2H1, GTF2I, GUK1, GUSB,
H2AC17, H2AZ1, H2BC10, H3-3B, H4C15, HABP4, HADH, HADHA, HAS2, HAUS7, HAX1, HBEGF, HDAC1, HDAC3, HDAC9, HEPACAM, HES1, HGF, HINT1, HIP1, HIRIP3, HLA-DOB, HLA-DQB1, HLA-G, HLTF,
HMBS, HMG20B, HMGA2, HMGB2, HMGN3, HNRNPH3, HNRNPL, HOXA10, HOXB7, HRAS, HS2ST1, HSD17B10, HSD17B4, HSD17B8, HSP90B1, HSPA1B, HSPB1, HTATIP2, HTR7P1, HUWE1, IARS1, ICAM1, ICOSLG, ID1, IDH1,
IDH3A, IDH3B, IDH3G, IDS, IER2, IER3, IFFO1, IFI27, IFI30, IFI35, IFI44, IFIT3, IFNGR2, IFT20, IFT25, IFT27, IGBP1, IGF2BP3, IGF2R, IGHMBP2, IGLL1, IKBKE, IL10, IL10RA, IL10RB,
IL1R2, IL2, IL2RA, IL2RB, IL2RG, IL7R, ILF3, IMP4, IMPA2, IMPDH1, ING2, INPP5B, INTS10, IP6K1, IPO13, IPO8, IQGAP2, IRAG2, IRF3, IRF4, IRF5, IRF7, IRF9, IRS1, ISG20,
ITGAE, ITGAL, ITGAV, ITGB1BP1, ITGB3BP, ITGB7, ITIH1, ITPKB, ITPR3, JADE2, JADE3, JAK1, JAK2, JAK3, JOSD1, JTB, JUN, JUNB, JUP, KAT2A, KAT6A, KAT8, KATNB1, KAZN, KB-1995A5.13,
KCNJ1, KCNJ8, KCNN3, KCTD20, KDM5A, KDM5B, KDM5C, KDM5D, KHDRBS1, KHDRBS3, KHK, KIAA0040, KIAA0930, KIF2A, KLC1, KLF6, KLF9, KLRK1, KMO, KNTC1, KPNA3, KRAS, KRT13, KRT17, KRT4,
KXD1, LAGE3, LAMC1, LAMP3, LANCL1, LAPTM5, LASP1, LBR, LCK, LCP1, LDAF1, LDB1, LDHA, LDHB, LEF1, LEPROT, LEPROTL1, LETMD1, LIG1, LILRA2, LILRA4, LILRB3, LILRB4, LIPA, LITAF,
LMAN2, LMNB1, LMO3, LNPEP, LOXL2, LPCAT1, LPCAT3, LPIN1, LPXN, LRBA, LRIG1, LRP8, LRRC15, LRRC17, LRRC42, LSM14A, LSM3, LSM4, LSP1, LTA, LTA4H, LTB, LTBP1, LY75, LY86,
LY96, LYL1, LYN, LYST, MACF1, MAD2L1, MAFF, MAGED1, MAN1A1, MAN2B2, MANBA, MAP2K3, MAP2K7, MAP4K1, MAPK10, MAPK13, MAPK14, MAPK6, MAPK8, MAPK9, MAPKAPK2, MARCHF2, MARCHF6, MARCKS, MARCKSL1,
MAT2A, MBD2, MBD4, MBTPS1, MCAT, MCM2, MCM3, MCM4, MCM5, MCM6, MDH1, MEA1, MECOM, MED13L, MED20, MEIS2, MEP1A, METAP1, METTL18, MFN1, MFNG, MGLL, MGMT, MGST2, MGST3,
MIA2, MICU1, MIF, MIOS, MLEC, MLH1, MLLT1, MLLT11, MLLT3, MMACHC, MMD, MMP10, MMS19, MNT, MPC2, MPHOSPH9, MPI, MPL, MPPE1, MPST, MRPL23, MRPS27, MRTFA, MS4A1, MSH2,
MSH6, MSR1, MT1B, MT3, MTCP1, MTF1, MTF2, MTHFS, MTR, MTUS1, MVK, MX2, MYBL2, MYC, MYCBP, MYD88, MYH10, MYL5, MYL6B, MYO18A, MYO1B, MYO1C, MYO1E, MYO9B, MYRF,
N4BP1, NAA10, NAAA, NAB2, NAGA, NAP1L4, NARS1, NASP, NAT1, NAT9, NCAPD2, NCAPD3, NCF4, NCK1, NCKAP1L, NCOA2, NDUFA1, NDUFA2, NDUFA6, NDUFA7, NDUFAF3, NDUFB5, NDUFB7, NDUFS1, NDUFS3,
NDUFS7, NDUFS8, NEDD8, NEFM, NEK3, NEMP1, NEU1, NFATC1, NFATC2IP, NFATC3, NFE2L1, NFKB1, NFKB2, NFKBIA, NFKBIE, NHERF1, NINJ1, NIPSNAP1, NIT1, NME2, NMI, NNT, NOL4, NONO, NPM3,
NPRL2, NQO2, NR0B2, NR1D1, NR2F6, NR3C2, NR4A1, NR4A3, NSD2, NSFL1C, NTHL1, NUCB1, NUDT1, NUDT21, NUP210, NUP88, NVL, OAS1, OAS2, OAT, OAZ1, OCRL, OGG1, OIP5, OLFML1,
OPN1SW, OR2F2, ORC1, OSGIN2, OSR2, OSTF1, OTUD4, OXCT1, P2RX5, PACSIN2, PALM2AKAP2, PAM, PAN2, PAPSS1, PAQR4, PARN, PARP1, PARP2, PASK, PATZ1, PAXIP1, PCCA, PCCB, PCGF1, PCK2,
PCLAF, PCNA, PCNT, PDE2A, PDE4DIP, PDE9A, PDHB, PDIA4, PDK3, PDLIM3, PDLIM5, PDXDC1, PEA15, PEBP1, PECAM1, PENK, PES1, PEX1, PEX13, PEX5, PFDN1, PFDN4, PFDN6, PFKM, PGM1,
PHB2, PHC2, PHF1, PHF21A, PHGDH, PHKA1, PHKB, PHTF2, PHYHIP, PIAS2, PIGC, PIGF, PIKFYVE, PIN1, PISD, PITPNA, PITRM1, PJA2, PKIA, PKM, PKMYT1, PKP4, PLA2G15, PLAGL1, PLCB1,
PLCG2, PLCL2, PLD3, PLEC, PLEK, PLIN3, PLK3, PLP2, PML, PMS2, POFUT2, POGZ, POLA1, POLD1, POLD2, POLD3, POLD4, POLE, POLE2, POLE3, POLR2F, POLR2G, POLR2I, POLR2J, POLR2L,
POLR3G, POP5, POU2F1, PPAT, PPIC, PPIE, PPIF, PPP1CA, PPP1R10, PPP1R11, PPP1R15A, PPP2R1B, PPP2R5C, PPP6R1, PRCP, PRDM1, PRDM2, PRDX2, PRDX3, PREP, PRIM1, PRIM2, PRKACB, PRKAR2B, PRKCA,
PRKCQ, PRKD3, PRKDC, PRKRA, PRMT2, PRPF8, PRPSAP2, PRRC2A, PRUNE1, PSIP1, PSMA3, PSMB1, PSMB10, PSMB2, PSMB5, PSMB8, PSMB9, PSMC3IP, PSMD10, PSMD7, PSMD9, PSME1, PSME2, PSMG1, PSPH,
PTAFR, PTDSS1, PTGER3, PTGER4, PTGIR, PTK2B, PTOV1, PTP4A2, PTPN1, PTPN18, PTPN4, PTPN7, PTPRCAP, PTPRM, PTTG1, PUDP, PURA, PYGB, QDPR, QPCT, QPRT, R3HDM1, RAB11A, RAB13, RABAC1,
RABGAP1L, RABGGTA, RACK1, RAD51AP1, RAD51C, RAD54L2, RAD9A, RAE1, RALA, RALY, RANBP3, RARA, RASA1, RASGRP2, RASGRP3, RASL10A, RBBP4, RBBP8, RBCK1, RBFOX2, RBL2, RBM12, RBM4B, RBM6, RBPMS,
RCE1, RDX, RECQL4, RERE, RETREG3, RFC1, RFC3, RFC4, RFC5, RFPL3S, RGS1, RGS13, RGS14, RGS16, RGS19, RGS20, RGS3, RHOBTB2, RHOG, RHOH, RHOQ, RIDA, RIMS3, RIOX2, RIPK2,
RLN2, RNASEH2A, RNF14, RNF187, RNF19B, RNF41, RNF44, RNFT2, RNMT, RNPEP, RPA1, RPA2, RPA3, RPL13, RPL18A, RPL30, RPL37, RPL39L, RPLP1, RPN2, RPP14, RPS11, RPS15A, RPS26, RPS5,
RPS6, RPS6KA5, RRAGB, RRM2, RTN2, RUNX1, RUNX1T1, RUNX3, RUSC1, RUVBL1, RUVBL2, RXRB, SAC3D1, SARDH, SAXO6, SBF1, SCAMP1, SCARB1, SCARF1, SCP2, SCRIB, SCRN1, SDC2, SDCBP, SDHA,
SDHB, SEC14L1, SECTM1, SEL1L3, SEMA7A, SEPTIN10, SEPTIN11, SEPTIN6, SEPTIN9, SERPINB2, SERPINB7, SERPINB9, SERTAD2, SET, SETD1A, SETD3, SETD4, SF1, SF3A2, SFI1, SGCE, SGK1, SH3BGRL, SH3YL1, SHMT1,
SIAH2, SIGMAR1, SIK1, SIPA1, SIT1, SIVA1, SKAP2, SKP1, SKP2, SLAMF1, SLBP, SLC12A2, SLC1A1, SLC1A4, SLC1A5, SLC22A1, SLC25A11, SLC25A12, SLC25A20, SLC25A4, SLC25A6, SLC29A1, SLC2A3, SLC2A5, SLC35A1,
SLC35B1, SLC35G6, SLC36A1, SLC3A2, SLC5A6, SLC7A4, SLC7A7, SLCO2B1, SLITRK5, SLPI, SMAD1, SMAD3, SMAD7, SMARCA1, SMARCA2, SMARCA4, SMARCB1, SMARCD1, SMARCD2, SMC1A, SMIM8, SMOX, SMPD1, SMYD5, SNCG,
SND1, SNRNP200, SNRPB2, SNRPD2, SNRPN, SNTB2, SNURF, SNX15, SNX3, SOCS1, SORBS2, SORL1, SP100, SPAG5, SPINT1, SPRR2D, SPRYD7, SPTAN1, SQSTM1, SREBF1, SRF, SRGAP2, SRGAP3, SRGN, SRI,
SRP19, SRSF2, SRSF9, SSBP2, SSR1, SSR2, SSR4, SSX1, ST3GAL2, ST6GAL1, ST6GALNAC4, ST8SIA4, STAG2, STAT5A, STAU2, STK17A, STK24, STK38, STK39, STMN1, STOM, STOML1, STRA13, STS, STX11,
STX3, STX8, STXBP1, SUGP1, SUGP2, SULT4A1, SUMO1, SUN2, SURF1, SV2B, SYK, SYNE1, SYNGR2, SYP, SYPL1, TAB1, TAB2, TADA2A, TAF6, TALDO1, TAP1, TARBP1, TAX1BP3, TBC1D1, TBC1D22A,
TBC1D2B, TBC1D4, TBC1D5, TBCB, TBCE, TBX2, TCAP, TCEAL1, TCF20, TCF25, TCF3, TCF7L2, TCIRG1, TCL1A, TCP1, TDRD3, TEAD1, TEC, TECR, TELO2, TESK1, TFAP4, TFDP2, TFEC, TGFB1,
TGFBR1, TGFBR2, TGIF1, TGOLN2, THAP11, TIAM1, TIMELESS, TIMP1, TIPARP, TJP3, TK1, TKT, TLE5, TLR1, TM7SF2, TMEM106C, TMEM109, TMEM115, TMEM131L, TMEM243, TMEM87A, TMEM97, TMT1A, TNF, TNFAIP3,
TNFAIP8, TNFRSF10B, TNFRSF14, TNFRSF17, TNFRSF21, TNFRSF9, TNFSF4, TNFSF8, TNFSF9, TNKS, TNNI2, TNP1, TNRC6B, TOMM20, TOMM40, TOMM7, TOP1, TOP6BL, TOX, TP53BP2, TP63, TPGS2, TPM3, TPM4, TPT1,
TRAF1, TRAF3IP3, TRAF5, TRAFD1, TRAM2, TRAP1, TRAPPC6A, TRIB1, TRIB2, TRIM14, TRIM16, TRIM22, TRIM25, TRIP10, TRIP13, TRIP6, TSC22D1, TSC22D2, TSC22D3, TSN, TSPAN5, TSPAN7, TSR2, TTC3, TTF2,
TTLL12, TUBA4A, TUBB2A, TUBB2B, TUBB3, TUBB4B, TUBG1, TUFM, TULP3, TUSC3, TWF2, TXK, TXN2, TYMP, TYMS, TYRO3, UBAC1, UBE2D1, UBE2E3, UBE2G1, UBE2J1, UBE2L6, UBL3, UBL4A, UBR4,
UCHL1, UCKL1, UCP2, UFD1, UGCG, UGDH, UGP2, ULK1, UNG, UQCR11, UQCRB, UQCRC2, UQCRH, UQCRQ, UROD, UROS, USP13, USP15, USP33, UST, VAMP7, VAMP8, VASP, VAV1, VCL,
VEGFB, VNN2, VPS41, VPS52, VPS9D1, VWA8, WARS1, WASF3, WBP4, WDHD1, WDR45B, WDTC1, WEE1, WSB1, WWP1, XCL2, XPC, XPNPEP1, XPO1, XRCC1, XRCC3, YIF1A, YTHDC2, YWHAQ, ZBTB1,
ZBTB14, ZBTB17, ZBTB35, ZCCHC14, ZFHX3, ZFP36, ZFP36L1, ZFP69B, ZFPL1, ZFYVE26, ZKSCAN5, ZMYM3, ZMYND8, ZNF101, ZNF134, ZNF146, ZNF157, ZNF165, ZNF200, ZNF202, ZNF23, ZNF248, ZNF267, ZNF3, ZNF318,
ZNF384, ZNF428, ZNF467, ZNF652, ZNF804A, ZNHIT1, ZNHIT3, ZWINT, ZYX
